PMC2858157__F6
Homo sapiens, Harmonizome dataset PFOCR Pathway Figure Associations 2023

Reconstruction of Gene Regulatory Modules in Cancer Cell Cycle by Multi-Source Data Integration (Pathway Figure Optical Character Recognition, )

Study: PMC2858157
Link: https://pfocr.wikipathways.org/figures/PMC2858157__F6.html
Set type: pathway

Genes (20):
- AIM2 (absent in melanoma 2)
- AKAP13 (A-kinase anchoring protein 13)
- BRCA1 (BRCA1 DNA repair associated)
- CCNO (cyclin O)
- CHEK2 (checkpoint kinase 2)
- FADD (Fas associated via death domain)
- FRS2 (fibroblast growth factor receptor substrate 2)
- GABPB2 (GA binding protein transcription factor subunit beta 2)
- JUN (Jun proto-oncogene, AP-1 transcription factor subunit)
- MCM6 (minichromosome maintenance complex component 6)
- MZF1 (myeloid zinc finger 1)
- RAD18 (RAD18 E3 ubiquitin protein ligase)
- RPA2 (replication protein A2)
- SLC9A3 (solute carrier family 9 member A3)
- TCERG1 (transcription elongation regulator 1)
- TRAF3 (TNF receptor associated factor 3)
- TRIOBP (TRIO and F-actin binding protein)
- TXNRD1 (thioredoxin reductase 1)
- ZNF274 (zinc finger protein 274)
- ZNF675 (zinc finger protein 675)
